Relations of Homo sapiens NXPH1 in curated interaction databases, through Pathway Commons

NXPH1 interacts with CNTNAP3 (BioGRID) [PMID 33961781]; CSPG4 (BioGRID) [PMID 33961781]; CTHRC1 (BioGRID) [PMID 33961781]; GPR107 (BioGRID) [PMID 33961781]; HLA-DQB1 (BioGRID) [PMID 33961781]; IGF2R (BioGRID) [PMID 33961781]; KIAA0319L (BioGRID) [PMID 33961781]; LDB1 (BioGRID) [PMID 33961781]; NMU (BioGRID) [PMID 33961781]; NRXN1 (HPRD) [PMID 8699246]; OS9 (BioGRID) [PMID 33961781]; PCDH1 (BioGRID) [PMID 33961781]; PRPS1L1 (BioGRID) [PMID 33961781]; PRPSAP1 (BioGRID) [PMID 33961781]; PTPRK (BioGRID) [PMID 33961781]; PYCR3 (BioGRID) [PMID 33961781]; RAD51C (BioGRID) [PMID 33961781]; RHOT2 (BioGRID) [PMID 33961781]; RNASEL (BioGRID) [PMID 33961781]; SEL1L (BioGRID) [PMID 33961781]; SP3 (BioGRID) [PMID 33961781]; SUCLA2 (BioGRID) [PMID 33961781]; UBE3D (BioGRID) [PMID 33961781]; YTHDC2 (BioGRID) [PMID 33961781].